# PMC6327034-41467 2018 7859 MOESM3 ESM.xlsx-Top 20 upregulated-Top 20 Up-Regulated DEGs For UroA50 VS Control

Organism: Homo sapiens
Source: Enrichr library Rummagene signatures
Set type: gene sets mined from supplementary tables of open-access papers
Resource: https://rummagene.com/

Labelled up (20):
- AURKAIP1 (aurora kinase A interacting protein 1)
- BLVRB (biliverdin reductase B)
- CHAC1 (ChaC glutathione specific gamma-glutamylcyclotransferase 1)
- CORO1B (coronin 1B)
- CTSD (cathepsin D)
- CYP1A1 (cytochrome P450 family 1 subfamily A member 1)
- DAPK3 (death associated protein kinase 3)
- DNPH1 (2'-deoxynucleoside 5'-phosphate N-hydrolase 1)
- DPP7 (dipeptidyl peptidase 7)
- FADS3 (fatty acid desaturase 3)
- FKBP2 (FKBP prolyl isomerase 2)
- FLNA (filamin A)
- G6PD (glucose-6-phosphate dehydrogenase)
- IGFBP6 (insulin like growth factor binding protein 6)
- PEMT (phosphatidylethanolamine N-methyltransferase)
- SERINC2 (serine incorporator 2)
- SFN (stratifin)
- THEM6 (thioesterase superfamily member 6)
- UPK3B (uroplakin 3B)
- VAMP5 (vesicle associated membrane protein 5)

Study: PMC6327034
